Organism: Homo sapiens
Source: Enrichr library PFOCR Pathways 2023
Set type: genes read from a pathway figure of a published paper
Resource: https://pfocr.wikipathways.org/

Genes (9):
- EGF (epidermal growth factor)
- EGFR (epidermal growth factor receptor)
- JUN (Jun proto-oncogene, AP-1 transcription factor subunit)
- LEF1 (lymphoid enhancer binding factor 1)
- MMP7 (matrix metallopeptidase 7)
- MTOR (mechanistic target of rapamycin kinase)
- MYC (MYC proto-oncogene, bHLH transcription factor)
- PAK1 (p21 (RAC1) activated kinase 1)
- RAC1 (Rac family small GTPase 1)

Gene set: PMC7449905 F4
Study: PMC7449905
